Variola virus hypothetical protein (gene: J8R)
Homo sapiens, Enrichr library Virus-Host PPI P-HIPSTer 2020

Set type: human proteins that interact, or are predicted to interact, with a virus or viral protein
Resource: http://phipster.org/

Genes (87):
- ARRB2 (arrestin beta 2)
- ATRN (attractin)
- BAG3 (BAG cochaperone 3)
- CCIN (calicin)
- CD8A (CD8 subunit alpha)
- CDK2 (cyclin dependent kinase 2)
- DIAPH1 (diaphanous related formin 1)
- DTX3 (deltex E3 ubiquitin ligase 3)
- ENAH (ENAH actin regulator)
- ENC1 (ectodermal-neural cortex 1)
- EP300 (EP300 lysine acetyltransferase)
- EVL (Enah/Vasp-like)
- EZR (ezrin)
- FASLG (Fas ligand)
- FBXO42 (F-box protein 42)
- FN1 (fibronectin 1)
- GAN (gigaxonin)
- GRB2 (growth factor receptor bound protein 2)
- HCFC1 (host cell factor C1)
- HCFC2 (host cell factor C2)
- HSPA5 (heat shock protein family A (Hsp70) member 5)
- ITGA4 (integrin subunit alpha 4)
- IVNS1ABP (influenza virus NS1A binding protein)
- KBTBD11 (kelch repeat and BTB domain containing 11)
- KBTBD12 (kelch repeat and BTB domain containing 12)
- KBTBD13 (kelch repeat and BTB domain containing 13)
- KBTBD2 (kelch repeat and BTB domain containing 2)
- KBTBD3 (kelch repeat and BTB domain containing 3)
- KBTBD6 (kelch repeat and BTB domain containing 6)
- KBTBD7 (kelch repeat and BTB domain containing 7)
- KBTBD8 (kelch repeat and BTB domain containing 8)
- KEAP1 (kelch like ECH associated protein 1)
- KLHDC1 (kelch domain containing 1)
- KLHDC10 (kelch domain containing 10)
- KLHDC2 (kelch domain containing 2)
- KLHDC3 (kelch domain containing 3)
- KLHDC4 (kelch domain containing 4)
- KLHDC8A (kelch domain containing 8A)
- KLHDC8B (kelch domain containing 8B)
- KLHL1 (kelch like family member 1)
- KLHL10 (kelch like family member 10)
- KLHL11 (kelch like family member 11)
- KLHL12 (kelch like family member 12)
- KLHL13 (kelch like family member 13)
- KLHL14 (kelch like family member 14)
- KLHL15 (kelch like family member 15)
- KLHL17 (kelch like family member 17)
- KLHL18 (kelch like family member 18)
- KLHL2 (kelch like family member 2)
- KLHL20 (kelch like family member 20)
- KLHL21 (kelch like family member 21)
- KLHL22 (kelch like family member 22)
- KLHL24 (kelch like family member 24)
- KLHL25 (kelch like family member 25)
- KLHL26 (kelch like family member 26)
- KLHL27 (kelch like family member 27)
- KLHL29 (kelch like family member 29)
- KLHL3 (kelch like family member 3)
- KLHL30 (kelch like family member 30)
- KLHL31 (kelch like family member 31)
- KLHL32 (kelch like family member 32)
- KLHL33 (kelch like family member 33)
- KLHL35 (kelch like family member 35)
- KLHL36 (kelch like family member 36)
- KLHL38 (kelch like family member 38)
- KLHL4 (kelch like family member 4)
- KLHL40 (kelch like family member 40)
- KLHL41 (kelch like family member 41)
- KLHL42 (kelch like family member 42)
- KLHL5 (kelch like family member 5)
- KLHL6 (kelch like family member 6)
- KLHL7 (kelch like family member 7)
- KLHL8 (kelch like family member 8)
- KLHL9 (kelch like family member 9)
- LZTR1 (leucine zipper like post translational regulator 1)
- MEGF8 (multiple EGF like domains 8)
- MKLN1 (muskelin 1)
- PFAS (phosphoribosylformylglycinamidine synthase)
- RABEPK (Rab9 effector protein with kelch motifs)
- SRC (SRC proto-oncogene, non-receptor tyrosine kinase)
- SRPK2 (SRSF protein kinase 2)
- STAT1 (signal transducer and activator of transcription 1)
- STAT3 (signal transducer and activator of transcription 3)
- UBC (ubiquitin C)
- UBD (ubiquitin like modifier D)
- VARS1 (valyl-tRNA synthetase 1)
- VCPIP1 (valosin containing protein interacting protein 1)
